# omega turns variant

Organism: Caenorhabditis elegans
Source: WormBase phenotype annotations

Animals exhibit variations in the rate of sharp head to tail turns compared to control animals.

Genes whose perturbation gives this phenotype (5):
- ceh-53 (Homeobox domain-containing protein): (allele) WB:WBVar00249549
- glr-1 (Glutamate receptor 1): (allele) WBPaper00031151
- pdfr-1 (Calcitonin receptor-like protein 1): (allele) WBPaper00041718
- fax-1 (Nuclear hormone receptor family member fax-1): (allele) WB:WBVar00146327
- unc-24 (Band 7 domain-containing protein): (allele) WB:WBVar00142989

Identifier: WBPhenotype:0000551
Parent terms: is a turning variant
